Organism: Homo sapiens
Source: ChEA3 tissue library, prostate
Content: genes co-expressed with the factor in samples of this tissue

Co-expressed genes (300):
ZNF733P, OR10K2, SKINT1L, TRIM51HP, MUCL3, OR7G2, ZNF804B, OR4A47, TXNDC8, RP11-321E2.2, MIPEPP2, AC130464.1, OR4C50P, OR1I1, REXO1L1P, RP11-572H4.1, NEUROD4, MTND5P7, NPAP1P4, OR5AM1P, CYP1D1P, OR4A42P, OR8U3, CYCSP41, OR4C1P,
OR4Q2, IGHV3-33-2, OR5V1, OR4C9P, EI24P4, GABRA6, ZNF734P, OR1G1, RP11-740C1.2, NPAP1P6, MTCYBP20, GPR139, OR7A10, MTCO1P47, OR9G1, CTA-369K23.1, OR2T2, MTCYBP24, AC000374.1, OR4A2P, UGT8, WDR87, ACTG1P13, OR10R3P, PRAMEF10,
OR5M3, PACRGL, AC009299.4, RP11-511P7.4, KCNH5, RP11-113D6.3, MYO5BP3, OR4M1, TPD52L3, ZNF962P, MTND1P33, OR10T1P, OR5AC2, CYSLTR1, TRIM60P16, ZNF735, MC2R, ZNF519P1, ROCK1P1, RP5-875O13.6, OR4A14P, ZNF492, TRIM22, OR4A19P, OR8U1,
BMP15, MTND4P5, ABCB10P1, ROBO2, DNAJA1P1, RP11-204E4.4, OR10J9P, TRIM64DP, RP1-57E3.1, IFNA17, ANKRD26P3, RBPJP6, PSKH2, RBM22P13, EIF4HP1, RBM22P6, SPATA31C2, HTR4, SERPINI2, OR7A1P, RP11-1E11.1, FTO, OR4H12P, OR4A6P, AC005255.5,
VN2R9P, ZNF725P, UGT1A12P, UBTFL2, PPP1R26P3, HYAL6P, UGT2A2, OR4K6P, DEFB118, OR51A1P, OR6C75, FOXD4L5, LRTM3, TPTE, RBPJP7, TEX19, OPCML, SPAM1, RNASEH1P1, IGHVIII-13-1, OR7G1, OR4U1P, PRAMEF18, STARD8, RP1-276J11.2,
RP11-575N15.1, CLEC2A, MTND5P13, OR10A7, CTD-2119L1.1, PCDH15, TBC1D8B, RPL37P4, IFNWP5, RP11-218E15.1, MRPS11P1, NPBWR2, RP11-715L17.1, TRBV22OR9-2, GARS1P1, RP11-393B14.2, RP11-10A7.1, ATP5MC1P8, RP11-227H4.1, CFAP54, ELL2P4, GTF2IP2, OR4G3P, CES3, AC005559.3,
TDRD15, RP11-467M13.3, RP11-216P16.6, RP11-93H10.1, SQSTM1P1, KRTAP24-1, OR10Z1, GS1-383H3.6, NMNAT1P5, RP11-9G10.1, MTAPP1, AC098784.1, RP11-274E6.1, PUDPP3, ROBO2P1, SERPINA2, VN1R88P, MTND2P13, MTCYBP5, ZNF681, DOCK11P1, OR5AZ1P, NLRP9P1, ISCA1P6, OR4A44P,
MTCYBP15, OR2J2, OR6K3, MTND1P2, RP11-524L6.4, CNN2P12, SPATA31D1, RP11-234B24.5, SPATA31D2P, PRDX4P1, FMO8P, VN1R3, RP11-109E12.4, OR2J1, CTD-2396E7.7, GS1-466O4.2, EXOC7P1, RNASEH1P2, TXNP7, KRT18P46, ZNF849P, OR4B1, LYZL2, OR5BS1, DEFB105A,
PRPS1P1, CEACAMP3, OR10C1, OR4A8, SLC9A3P2, ST8SIA3, RP11-1217F2.18, RP11-93B21.1, KRTAP29-1, MGAT4C, CHEK2P4, PCDHB8, OR5B3, RSL24D1P5, PABPC1P6, MAPKAPK5P1, ELOCP18, NPM1P27, RP11-366M4.14, CFTRP3, OR5W1P, SPATA31D5P, CTC-550M4.1, RP11-651J20.1, AC092646.1,
RP11-363E6.1, KIR2DL2, SLC29A4P1, RP11-101E19.7, RP11-344E13.1, TXNDC2, TRAV37, OR2F1, RP11-692C23.1, LL0XNC01-177E8.2, RP11-1E11.2, SLC12A1, OR10A2, OR7E94P, RP11-1057N3.2, PABPC1P12, GM2AP1, RP11-13L2.1, RP13-977E11.1, SSX2B, MAB21L3, GOLGA8F, NDUFA12P1, OR4K11P, RP11-349A22.2,
PNMA5, SNX19P1, LCE6A, TMEM174, AC009541.1, TRAJ60, GRXCR2, RP11-1109M24.12, OR2AL1P, TAAR4P, RP11-328P23.3, OR10K1, SLC6A10P, MTND2P6, GUCA1C, OR10R2, SULT1B1, BTNL2, SPANXN1, CA10, RP11-220H4.2, RP11-72I18.1, PDZD9, TBC1D32, OR4A4P,
DDX43P3, MTND2P4, RP11-810F22.1, OR4A15, SHISA9, SSX2, OR7E159P, RP11-261B23.2, ZNF716, PRAMENP, RP11-1348G14.7, RP3-358H7.1, MTND4P2, PPIAP7, SPEM2, AC136616.1, RPL9P33, OR4K7P, CUL4AP1, FAM218BP, RP11-174C7.3, OR6K6, OR4C10P, AIFM1P1, RP11-570J4.2

Transcription factor: ZNF479 (zinc finger protein 479)
